# UTP catabolic process

Organism: Xenopus tropicalis
Source: Gene Ontology annotations
Aspect: biological process
Evidence codes: ISS sequence or structural similarity

The chemical reactions and pathways resulting in the breakdown of UTP, uridine (5'-)triphosphate.

Genes annotated directly (1):
- entpd7 (ectonucleoside triphosphate diphosphohydrolase 7): acts upstream of or within, ISS

Identifier: GO:0046052
Synonyms: UTP breakdown; UTP catabolism; UTP degradation; UTP hydrolysis
Parent terms: is a nucleoside triphosphate catabolic process; is a pyrimidine ribonucleoside triphosphate catabolic process; is a pyrimidine ribonucleotide catabolic process; is a UTP metabolic process
